microRNA set: AAAUUCG
Species: Sus scrofa
Database: miEAA, miRBase Seed family mature

microRNAs (1):
ssc-miR-10a-3p
